GO term: face development
Species: Bos taurus
Database: Gene Ontology annotations
Description: The biological process whose specific outcome is the progression of a face from an initial condition to its mature state. The face is the ventral division of the head.
Identifier: GO:0060324
Parent terms: is a animal gross anatomical part developmental process; part of head development
Child terms with annotated genes: face morphogenesis (7)
Aspect: biological process
Evidence codes: IEA electronic annotation; ISS sequence or structural similarity

Genes annotated directly (4):
- WNT5A (Wnt family member 5A): involved in, ISS; IEA
- EDNRA (endothelin receptor type A): involved in, IEA
- CHD7 (chromodomain helicase DNA binding protein 7): involved in, IEA
- ANKRD11 (ankyrin repeat domain containing 11): involved in, IEA

Further genes annotated to more specific terms (7):
CRISPLD2 RAB3GAP1 STRA6 PRICKLE1 NIPBL EP300 TGFB1
